microRNA set: mitochondrial prohibitin complex (GO:0035632)
Species: Homo sapiens
Database: miEAA, GO Annotations indirect mature

microRNAs (134):
hsa-miR-539-5p hsa-miR-4665-5p hsa-miR-2276-5p hsa-miR-4659b-3p hsa-miR-4525 hsa-miR-6734-3p hsa-miR-548ay-5p hsa-miR-4433b-3p hsa-miR-6754-5p hsa-miR-6506-5p hsa-miR-412-3p hsa-miR-6813-5p hsa-miR-548ab hsa-miR-7845-5p hsa-miR-8065 hsa-miR-6742-5p hsa-miR-548am-3p hsa-miR-6834-5p hsa-miR-548aq-5p hsa-miR-559 hsa-miR-4738-3p hsa-miR-6793-3p hsa-miR-6750-5p hsa-miR-25-3p hsa-miR-378j
hsa-miR-6127 hsa-miR-30a-5p hsa-miR-3667-3p hsa-miR-6859-3p hsa-miR-548ar-5p hsa-miR-548c-5p hsa-miR-6876-3p hsa-miR-4323 hsa-miR-4739 hsa-miR-6846-3p hsa-miR-625-5p hsa-miR-193b-5p hsa-miR-1249-5p hsa-miR-548ah-3p hsa-miR-548ae-3p hsa-miR-4723-5p hsa-miR-361-3p hsa-miR-4728-5p hsa-miR-6085 hsa-miR-149-3p hsa-miR-548x-3p hsa-miR-3126-5p hsa-miR-6870-5p hsa-miR-548h-5p hsa-miR-27b-3p
hsa-miR-6754-3p hsa-miR-5089-5p hsa-miR-4433a-3p hsa-miR-4256 hsa-miR-548ap-5p hsa-miR-5010-5p hsa-miR-6875-5p hsa-miR-6129 hsa-miR-4782-5p hsa-miR-518c-5p hsa-miR-5698 hsa-miR-6856-3p hsa-miR-4270 hsa-miR-626 hsa-miR-432-3p hsa-miR-1321 hsa-miR-5706 hsa-miR-4441 hsa-miR-7111-5p hsa-miR-4420 hsa-miR-4750-3p hsa-miR-6855-5p hsa-miR-200a-3p hsa-miR-548j-5p hsa-miR-4510
hsa-miR-4481 hsa-miR-26a-5p hsa-miR-521 hsa-miR-1183 hsa-miR-548j-3p hsa-miR-548b-5p hsa-miR-3679-3p hsa-miR-548am-5p hsa-miR-6822-5p hsa-miR-181b-2-3p hsa-miR-548a-5p hsa-miR-548ak hsa-miR-6875-3p hsa-miR-548ad-5p hsa-miR-548aq-3p hsa-miR-3170 hsa-miR-548y hsa-miR-181b-3p hsa-miR-548aj-3p hsa-miR-921 hsa-miR-2355-5p hsa-miR-548ae-5p hsa-miR-548au-5p hsa-miR-6802-3p hsa-miR-1275
hsa-miR-6133 hsa-miR-548i hsa-miR-34b-3p hsa-miR-548w hsa-miR-27a-3p hsa-miR-193b-3p hsa-miR-6760-3p hsa-miR-10a-5p hsa-miR-106b-3p hsa-miR-548bb-5p hsa-miR-4659a-3p hsa-miR-548o-5p hsa-miR-548as-5p hsa-miR-484 hsa-miR-619-5p hsa-miR-1296-3p hsa-miR-765 hsa-miR-4768-3p hsa-miR-4745-5p hsa-miR-6759-3p hsa-miR-6785-5p hsa-miR-6797-5p hsa-miR-7106-5p hsa-miR-6130 hsa-miR-6839-5p
hsa-miR-3120-5p hsa-miR-4496 hsa-miR-141-3p hsa-miR-6883-5p hsa-miR-548d-5p hsa-miR-766-5p hsa-miR-4251 hsa-miR-4756-5p hsa-miR-6768-5p
